# NUDT2

Organism: Homo sapiens
Source: miEAA, miRTarBase mature

microRNAs (2):
- hsa-miR-423-3p
- hsa-miR-744-5p
